dystonia 37, early-onset with striatal lesions
Saccharomyces cerevisiae S288C, Alliance of Genome Resources disease annotations

A dystonia characterized by the onset of progressive dystonia, dysphagia, and choreoathetosis in the first months or years of life that has material basis in homozygous or compound heterozygous mutations in the NUP54 gene on chromosome 4q21.

Identifier: DOID:0060956
Synonyms: DYT37
Parent terms: is a autosomal recessive disease; is a dystonia
Evidence codes: IEA electronic annotation

Associated genes (1):
- NUP57 (FG-nucleoporin NUP57): implicated via orthology, IEA based on NUP54 (Hsa)
